# G1/S transition of mitotic cell cycle

Organism: Candida dubliniensis CD36
Source: Gene Ontology annotations
Aspect: biological process
Evidence codes: IEA electronic annotation

The mitotic cell cycle transition by which a cell in G1 commits to S phase. The process begins with the build up of G1 cyclin-dependent kinase (G1 CDK), resulting in the activation of transcription of G1 cyclins. The process ends with the positive feedback of the G1 cyclins on the G1 CDK which commits the cell to S phase, in which DNA replication is initiated.

Genes annotated directly (3):
- CDC28 (cyclin-dependent serine/threonine-protein kinase): acts upstream of or within, IEA
- CDC7 (serine/threonine protein kinase): acts upstream of or within, IEA
- SWI6 (transcriptional regulator): acts upstream of or within, IEA

Identifier: GO:0000082
Parent terms: is a mitotic cell cycle phase transition; is a cell cycle G1/S phase transition
